store-operated calcium entry
Drosophila melanogaster, Gene Ontology annotations

A calcium ion entry mechanism in the plasma membrane activated by the depletion of calcium ion from the internal calcium ion store in the endoplasmic reticulum.

Identifier: GO:0002115
Synonyms: capacitative calcium entry; SOCE; store-operated calcium import
Parent terms: is a calcium ion transport
Aspect: biological process
Evidence codes: IBA biological aspect of ancestor; IDA direct assay; IEA electronic annotation; IMP mutant phenotype

Genes annotated directly (3):
- Stim (Stromal interaction molecule): involved in, IDA PMID:16921385; IMP PMID:17293345; IBA; IEA
- dpr3 (defective proboscis extension response 3): involved in, IMP PMID:16645049
- Orai (orai): involved in, IMP PMID:16645049; IDA PMID:16921383; IDA PMID:16921385; IMP PMID:17293345; 2 more

Complexes and other annotated entities (1):
- Calcium release-activated calcium channel: involved in, IDA PMID:16921385
